Organism: Arabidopsis thaliana
Source: Gene Ontology annotations
Aspect: biological process
Evidence codes: IBA biological aspect of ancestor; IEA electronic annotation; IMP mutant phenotype

Genes annotated directly (14):
- AT3G11460 (Pentatricopeptide repeat (PPR) superfamily protein): acts upstream of or within, IMP PMID:23288601
- GR-RBP3 (glycine-rich RNA-binding protein 3): involved in, IMP PMID:25800738
- AT3G20730 (PPR superfamily protein): involved in, IBA
- EMB25 (DEAD/DEAH box helicase): involved in, IMP PMID:28346704
- GR-RBP5 (glycine-rich RNA-binding protein 5): involved in, IMP PMID:26578708
- RIP1 (cobalt ion binding protein): acts upstream of or within, IMP PMID:22566615 | involved in, IEA
- AT1G73530 (RNA-binding (RRM/RBD/RNP motifs) family protein): involved in, IMP PMID:28213559; IBA
- AT3G02330 (Pentatricopeptide repeat (PPR) superfamily protein): acts upstream of or within, IMP PMID:26048647 | involved in, IBA; IEA
- AT3G14330 (Tetratricopeptide repeat (TPR)-like superfamily protein): acts upstream of or within, IMP PMID:23669716 | involved in, IBA
- MEF9 (mitochondrial editing factor 9): acts upstream of or within, IMP PMID:20018598 | involved in, IEA
- AT4G14050 (Pentatricopeptide repeat (PPR) superfamily protein): involved in, IMP PMID:26470017; IBA
- AT5G66520 (Tetratricopeptide repeat (TPR)-like superfamily protein): acts upstream of or within, IMP PMID:23669716 | involved in, IBA
- MEF29 (Pentatricopeptide repeat (PPR) superfamily protein): acts upstream of or within, IMP PMID:22319053
- MEF1 (mitochondrial RNAediting factor 1): acts upstream of or within, IMP PMID:19252080 | involved in, IBA

Genes annotated directly: involved in, IEA (10):
MORF3, MORF6, AT1G32580, AT3G20930, AT1G53260, MORF1, MORF4, AT1G72530, MORF9, MORF2

GO term: cytidine to uridine editing
The conversion of a cytosine residue to uridine in an RNA molecule by deamination.
Identifier: GO:0016554
Parent terms: is a base conversion or substitution editing
